Organism: Homo sapiens
Source: Harmonizome dataset HPO Gene-Disease Associations
Set type: phenotype
Association: gene-phenotype associations by mapping disease genes to disease phenotypes
Measurement: association by data aggregation

Genes (22):
- BSCL2 (BSCL2 lipid droplet biogenesis associated, seipin)
- UBE2A (ubiquitin conjugating enzyme E2 A)
- FLNA (filamin A)
- ARX (aristaless related homeobox)
- SEC23A (SEC23 homolog A, COPII component)
- GRIA3 (glutamate ionotropic receptor AMPA type subunit 3)
- OPHN1 (oligophrenin 1)
- HDAC8 (histone deacetylase 8)
- FOS (Fos proto-oncogene, AP-1 transcription factor subunit)
- FGFR1 (fibroblast growth factor receptor 1)
- FBXO31 (F-box protein 31)
- KCNJ8 (potassium inwardly rectifying channel subfamily J member 8)
- FREM1 (FRAS1 related extracellular matrix 1)
- AGPAT2 (1-acylglycerol-3-phosphate O-acyltransferase 2)
- ABCC9 (ATP binding cassette subfamily C member 9)
- PITX2 (paired like homeodomain 2)
- PIK3R1 (phosphoinositide-3-kinase regulatory subunit 1)
- CAV1 (caveolin 1)
- PTH1R (parathyroid hormone 1 receptor)
- EDA (ectodysplasin A)
- SP7 (Sp7 transcription factor)
- PHF6 (PHD finger protein 6)

Gene list: prominent supraorbital ridges
Greater than average forward and/or lateral protrusion of the supraorbital portion of the frontal bones. (Human Phenotype Ontology, HP_0000336)
Link: http://compbio.charite.de/hpoweb/showterm?id=HP:0000336
